# CHOP-C/EBP complex

Organism: Bos taurus
Source: Gene Ontology annotations
Aspect: cellular component
Evidence codes: IBA biological aspect of ancestor; IEA electronic annotation

A heterodimeric protein complex that is composed of the transcription factor CHOP (GADD153) and a member of the C/EBP family of transcription factors.

Genes annotated directly (3):
- CEBPA (CCAAT enhancer binding protein alpha): part of, IEA
- CEBPB (CCAAT enhancer binding protein beta): part of, IEA
- DDIT3 (DNA damage inducible transcript 3): part of, IBA

Identifier: GO:0036488
Synonyms: CHOP-C/EBP dimer; CHOP-C/EBP heterodimer; GADD153-C/EBP complex
Parent terms: is a RNA polymerase II transcription regulator complex
